Relations of Homo sapiens NOL10 in MSigDB transcription factor motif sets, through Pathway Commons

NOL10 has its expression controlled by BACH2; CREB1.